positive regulation of mammary stem cell proliferation
Canis lupus familiaris, Gene Ontology annotations

Any process that activates or increases the frequency, rate or extent of mammary stem cell proliferation.

Identifier: GO:2000103
Parent terms: is a positive regulation of cell population proliferation; is a positive regulation of developmental process; is a positive regulation of multicellular organismal process; is a regulation of mammary stem cell proliferation
Regulates: positively regulates mammary stem cell proliferation
Aspect: biological process
Evidence codes: IEA electronic annotation

Genes annotated directly (1):
- LBH (LBH regulator of WNT signaling pathway): involved in, IEA
